Organism: Drosophila melanogaster
Source: FlyEnrichr library GO Biological Process GeneRIF Predicted zscore
Set type: genes predicted for the term from their co-expression with genes already linked to it

Genes (9):
Ret Tollo Rac2 IKKepsilon CtBP pon Tre1 dlp vn

Gene list: cellular response to UV (GO:0034644)
